Gene set: PMC3119514__F3
Species: Homo sapiens
Database: Harmonizome dataset PFOCR Pathway Figure Associations 2024
Description: IL-1 and TLR activation pathways (Pathway Figure Optical Character Recognition, )
Study: PMC3119514
Link: https://pfocr.wikipathways.org/figures/PMC3119514__F3.html
Set type: pathway
Association: protein-pathway associations extracted from figures in published literature
Measurement: association by literature curation

Genes (11):
- TAB1 (TGF-beta activated kinase 1 (MAP3K7) binding protein 1)
- TAB2 (TGF-beta activated kinase 1 (MAP3K7) binding protein 2)
- TRAF6 (TNF receptor associated factor 6)
- IL1R1 (interleukin 1 receptor type 1)
- MYD88 (MYD88 innate immune signal transduction adaptor)
- TIRAP (TIR domain containing adaptor protein)
- IRAK1 (interleukin 1 receptor associated kinase 1)
- TLR2 (toll like receptor 2)
- TBK1 (TANK binding kinase 1)
- TOLLIP (toll interacting protein)
- TANK (TRAF family member associated NFKB activator)
